Organism: Homo sapiens
Source: Human Phenotype Ontology gene annotations

Genes with this phenotype in their diseases (63):
- AARS1 (alanyl-tRNA synthetase 1): Charcot-Marie-Tooth disease axonal type 2N (OMIM:613287)
- ADCY6 (adenylate cyclase 6): lethal congenital contracture syndrome 8 (OMIM:616287, 1/1)
- AEBP1 (AE binding protein 1): Ehlers-Danlos syndrome, classic-like, 2 (OMIM:618000, 4/4); Classical-like Ehlers-Danlos syndrome type 2 (ORPHA:536532, very frequent)
- ARHGAP19 (Rho GTPase activating protein 19): Charcot-Marie-Tooth disease type 2KK (OMIM:621466, 2/8)
- BCOR (BCL6 corepressor): microphthalmia, syndromic 2 (OMIM:300166, 5/11); Oculofaciocardiodental syndrome (ORPHA:2712, frequent)
- BMPER (BMP binding endothelial regulator): diaphanospondylodysostosis (OMIM:608022)
- BSCL2 (BSCL2 lipid droplet biogenesis associated, seipin): Distal hereditary motor neuropathy type 5 (ORPHA:139536, occasional)
- CHCHD10 (coiled-coil-helix-coiled-coil-helix domain containing 10): lower motor neuron syndrome with late-adult onset (OMIM:615048)
- CHP1 (calcineurin like EF-hand protein 1): spastic ataxia 9, autosomal recessive (OMIM:618438, 2/2)
- COA7 (cytochrome c oxidase assembly factor 7): spinocerebellar ataxia, autosomal recessive, with axonal neuropathy 3 (OMIM:618387)
- COX18 (cytochrome c oxidase assembly factor COX18): Charcot-Marie-tooth disease axonal type 2MM (OMIM:621488, 4/4)
- DARS2 (aspartyl-tRNA synthetase 2, mitochondrial): Charcot-Marie-tooth disease axonal type 2LL (OMIM:621485, 1/1)
- DCAF8 (DDB1 and CUL4 associated factor 8): giant axonal neuropathy 2 (OMIM:610100)
- DHCR7 (7-dehydrocholesterol reductase): Smith-Lemli-Opitz syndrome (OMIM:270400)
- EGR2 (early growth response 2): Charcot-Marie-Tooth disease type 3 (OMIM:145900)
- ESAM (endothelial cell adhesion molecule): neurodevelopmental disorder with intracranial hemorrhage, seizures, and spasticity (OMIM:620371, 3/3)
- ESCO2 (establishment of sister chromatid cohesion N-acetyltransferase 2): Juberg-Hayward syndrome (ORPHA:2319, frequent)
- FBN1 (fibrillin 1): Marfan syndrome (OMIM:154700)
- FXN (frataxin): Friedreich ataxia 2 (OMIM:601992)
- GARS1 (glycyl-tRNA synthetase 1): Distal hereditary motor neuropathy type 5 (ORPHA:139536, occasional); neuronopathy, distal hereditary motor, type 5A (OMIM:600794, occasional); Charcot-Marie-Tooth disease type 2D (OMIM:601472)
- GBF1 (golgi brefeldin A resistant guanine nucleotide exchange factor 1): Charcot-Marie-Tooth Disease, axonal, type 2GG (OMIM:606483, 1/7)
- GDAP1 (ganglioside induced differentiation associated protein 1): Charcot-Marie-Tooth disease type 4A (ORPHA:99948, frequent); Charcot-Marie-Tooth disease type 4A (OMIM:214400); Charcot-Marie-Tooth disease recessive intermediate A (OMIM:608340, 1/6)
- GNB4 (G protein subunit beta 4): Charcot-Marie-Tooth disease dominant intermediate F (OMIM:615185, 1/1)
- HARS1 (histidyl-tRNA synthetase 1): Autosomal dominant Charcot-Marie-Tooth disease type 2W (ORPHA:488333, occasional); autosomal dominant Charcot-Marie-Tooth disease type 2W (OMIM:616625)
- HSD17B4 (hydroxysteroid 17-beta dehydrogenase 4): d-bifunctional protein deficiency (OMIM:261515)
- INF2 (inverted formin 2): Charcot-Marie-Tooth disease dominant intermediate E (OMIM:614455)
- ITPR3 (inositol 1,4,5-trisphosphate receptor type 3): Charcot-Marie-Tooth disease, demyelinating, type 1J (OMIM:620111, 3/4); immunodeficiency 133 (OMIM:621254, 1/4)
- KAT6A (lysine acetyltransferase 6A): autosomal dominant intellectual disability-craniofacial anomalies-cardiac defects syndrome (OMIM:616268, 1/5)
- KIF1B (kinesin family member 1B): Charcot-Marie-Tooth disease type 2A1 (OMIM:118210)
- LMNA (lamin A/C): Charcot-Marie-Tooth disease type 2B1 (ORPHA:98856, frequent)
- LRSAM1 (leucine rich repeat and sterile alpha motif containing 1): Charcot-Marie-Tooth disease axonal type 2P (OMIM:614436, occasional)
- MAD1L1 (mitotic arrest deficient 1 like 1): mosaic variegated aneuploidy syndrome 7 with inflammation and tumor predisposition (OMIM:620189, 1/1)
- MFN2 (mitofusin 2): Charcot-Marie-Tooth disease type 2A2 (OMIM:609260)
- MORC2 (MORC family CW-type zinc finger 2): developmental delay, impaired growth, dysmorphic facies, and axonal neuropathy (OMIM:619090, 1/25)
- MPV17 (mitochondrial inner membrane protein MPV17): Charcot-Marie-Tooth disease, axonal, type 2EE (OMIM:618400); mitochondrial DNA depletion syndrome 6 (hepatocerebral type) (OMIM:256810, 1/1)
- MPZ (myelin protein zero): Charcot-Marie-Tooth disease (OMIM:180800); Charcot-Marie-Tooth disease type 1B (OMIM:118200); Charcot-Marie-Tooth disease type 3 (OMIM:145900)
- MYH8 (myosin heavy chain 8): trismus-pseudocamptodactyly syndrome (OMIM:158300)
- NDRG1 (N-myc downstream regulated 1): Charcot-Marie-Tooth disease type 4D (OMIM:601455, 2/3); Charcot-Marie-Tooth disease type 4D (ORPHA:99950, occasional)
- NEFL (neurofilament light chain): Charcot-Marie-Tooth disease type 2E (OMIM:607684, 1/2)
- NRCAM (neuronal cell adhesion molecule): neurodevelopmental disorder with neuromuscular and skeletal abnormalities (OMIM:619833, 2/9)
- PDXK (pyridoxal kinase): neuropathy, hereditary motor and sensory, type VIc, with optic atrophy (OMIM:618511, 5/5)
- PEX7 (peroxisomal biogenesis factor 7): Adult Refsum disease (ORPHA:773, frequent)
- PHYH (phytanoyl-CoA 2-hydroxylase): Adult Refsum disease (ORPHA:773, frequent)
- PLEKHG5 (pleckstrin homology and RhoGEF domain containing G5): Charcot-Marie-Tooth disease recessive intermediate C (OMIM:615376, 3/5)
- PMP2 (peripheral myelin protein 2): Charcot-Marie-Tooth disease, demyelinating, type 1G (OMIM:618279, 1/1)
- PMP22 (peripheral myelin protein 22): Charcot-Marie-Tooth disease type 1E (OMIM:118300); Charcot-Marie-Tooth disease type 1A (OMIM:118220); Charcot-Marie-Tooth disease (OMIM:180800); 2 more
- PRX (periaxin): Charcot-Marie-Tooth disease type 3 (OMIM:145900)
- RAB7A (RAB7A, member RAS oncogene family): Charcot-Marie-Tooth disease type 2B (OMIM:600882)
- REEP1 (receptor accessory protein 1): Distal hereditary motor neuropathy type 5 (ORPHA:139536, occasional)
- RTN2 (reticulon 2): neuronopathy, distal hereditary motor, autosomal recessive 11, with spasticity (OMIM:620854, 6/13)
- SACS (sacsin molecular chaperone): Charlevoix-Saguenay spastic ataxia (OMIM:270550)
- SBF2 (SET binding factor 2): Charcot-Marie-Tooth disease type 4B2 (OMIM:604563)
- SH3TC2 (SH3 domain and tetratricopeptide repeats 2): Charcot-Marie-Tooth disease type 4C (OMIM:601596, 9/18); Charcot-Marie-Tooth disease type 4C (ORPHA:99949, frequent)
- SIGMAR1 (sigma receptor chaperone 1): autosomal recessive distal spinal muscular atrophy 2 (OMIM:605726)
- SLC35A3 (solute carrier family 35 member A3): Autism spectrum disorder-epilepsy-arthrogryposis syndrome (ORPHA:370943, occasional)
- SPART (spartin): Troyer syndrome (OMIM:275900)
- SPTAN1 (spectrin alpha, non-erythrocytic 1): neuronopathy, distal hereditary motor, autosomal dominant 11 (OMIM:620528, 5/5)
- SYT2 (synaptotagmin 2): congenital myasthenic syndrome 7 (OMIM:616040, 8/10)
- TBCB (tubulin folding cofactor B): neurodevelopmental disorder with behavioral abnormalities and childhood-onset spastic paraplegia (OMIM:621382, 1/1)
- TOR1A (torsin family 1 member A): arthrogryposis multiplex congenita 5 (OMIM:618947, 5/5)
- TRPV4 (transient receptor potential cation channel subfamily V member 4): Charcot-Marie-Tooth disease axonal type 2C (OMIM:606071)
- VCP (valosin containing protein): Autosomal dominant Charcot-Marie-Tooth disease type 2Y (ORPHA:435387, occasional); Charcot-Marie-Tooth disease type 2Y (OMIM:616687, 4/5)
- VRK1 (VRK serine/threonine kinase 1): neuronopathy, distal hereditary motor, autosomal recessive 10 (OMIM:620542, 1/8)

Phenotype: Hammertoe
Hyperextension of the metatarsal-phalangeal joint with hyperflexion of the proximal interphalangeal (PIP) joint.
Identifier: HP:0001765
Synonyms: Hammer toe; Hammertoes
Parent terms: is a Toe deformity
